Organism: Homo sapiens
Source: miEAA, miRBase Seed family mature

microRNAs (1):
hsa-miR-4276

microRNA set: UCAGUGA
